vitamin D3 biosynthetic process
Danio rerio, Gene Ontology annotations

The chemical reactions and pathways resulting in the formation of vitamin D3.

Identifier: GO:1901755
Synonyms: calciol anabolism; calciol biosynthesis; calciol biosynthetic process; calciol formation; calciol synthesis; cholecalciferol biosynthesis
Parent terms: is a vitamin D biosynthetic process; is a polyol biosynthetic process
Aspect: biological process
Evidence codes: IBA biological aspect of ancestor; IEA electronic annotation

Genes annotated directly (1):
- cyp2r1 (cytochrome P450 family 2 subfamily R member 1): involved in, IEA

Genes annotated directly: involved in, IBA (4):
- cyp27a1.1 (cytochrome P450, family 27, subfamily A, polypeptide 1.1)
- cyp27a1.4 (cytochrome P450, family 27, subfamily A, polypeptide 1, gene 4)
- cyp27a2 (cytochrome P450 family 27 subfamily A member 2)
- cyp27a3 (cytochrome P450 family 27 subfamily A member 3)
